GO term: methylglyoxal synthase activity
Species: Xenopus tropicalis
Database: Gene Ontology annotations
Description: Catalysis of the reaction: glycerone phosphate = methylglyoxal + phosphate.
Identifier: GO:0008929
Parent terms: is a carbon-oxygen lyase activity, acting on phosphates
Aspect: molecular function
Evidence codes: IEA electronic annotation; ISS sequence or structural similarity

Genes annotated directly (1):
- tpi1 (triosephosphate isomerase 1): enables, IEA; ISS
